# PAX1 (paired box 1)

Organism: Homo sapiens
Source: TFLink, small- and large-scale evidence

Targets (6):
- MMP23B (matrix metallopeptidase 23B)
- VHL (von Hippel-Lindau tumor suppressor)
- PDGFRA (platelet derived growth factor receptor alpha)
- SLC22A8 (solute carrier family 22 member 8)
- SLC22A6 (solute carrier family 22 member 6)
- MMP21 (matrix metallopeptidase 21)
